# pyrimidine deoxyribonucleoside salvage

Organism: Dictyostelium discoideum
Source: Gene Ontology annotations
Aspect: biological process
Evidence codes: IDA direct assay

Any process that generates a pyrimidine deoxyribonucleoside from derivatives of it, without de novo synthesis.

Genes annotated directly (2):
- thyB (calmodulin-binding protein): involved in, IDA PMID:17448496
- dak (deoxyadenosine kinase): involved in, IDA PMID:17448496

Identifier: GO:0043099
Parent terms: is a pyrimidine nucleoside salvage; is a pyrimidine deoxyribonucleoside biosynthetic process
